# Mouse Motor Cortex-cluster-Layer 2-3 Glutamatergic Neuron, Intratelencephalon-Projecting 1

Organism: Mus musculus
Source: Enrichr library Azimuth 2023
Set type: marker genes of a cell type
Resource: https://azimuth.hubmapconsortium.org/

Genes (9):
- 5730522E02Rik (RIKEN cDNA 5730522E02 gene)
- 6530403H02Rik (RIKEN cDNA 6530403H02 gene)
- Arhgef28 (Rho guanine nucleotide exchange factor 28)
- Dscaml1 (DS cell adhesion molecule like 1)
- Gpc6 (glypican 6)
- Lingo2 (leucine rich repeat and Ig domain containing 2)
- Lrrtm4 (leucine rich repeat transmembrane neuronal 4)
- Rhbdl3 (rhomboid like 3)
- Tafa1 (TAFA chemokine like family member 1)
